# RNF2 (ring finger protein 2) (part 5 of 5)

Organism: Homo sapiens
Source: TFLink, small- and large-scale evidence

Targets, continued:
PRSS21, ARPC3, VSTM4, GTSE1, PRPF6, TSPAN31, CEBPZ, COTL1, PEAR1, ODR4, PRKCQ, ACTB, PRPH2, TEX48, HNRNPU, GRID1, KATNB1, FGR, P2RX5, BAG1, ZNF185, RER1, ATL2, HAPLN3, ING3,
IL18RAP, WASHC2C, NANOS1, GMEB1, MLF2, DGKE, NOL8, MED11, MAPK14, CDC42BPA, RAD18, TNFRSF17, PPM1K, CCDC85C, TAF7, PDS5A, OPN3, FBXO7, STARD4, GPR176, PRRC1, ZNF350, BABAM1, KCNJ3, MT1E,
ZNF91, IGF2BP2, CA10, HUS1, ATG7, NACC1, P2RX1, USP21, TPBGL, PVALB, TACO1, GATA4, RAB12, EVA1B, ZNF784, SELENOI, SEC11A, ARAP3, COX16, CHMP4A, ZBTB38, STON2, FAM237A, RANBP9, RNF212,
CMAS, IAH1, TNFRSF19, CD99, SEH1L, ABITRAM, FAM86C1P, AQP6, ZNF202, SDHD, UBE2A, PSMA1, PFKFB2, CDC25A, DGCR2, ZFPM1, PAX3, NUCB1, PIERCE2, KIF26B, CDK1, CHRNB2, FHIP1A, NR3C1, TANC2,
AREL1, WDR48, TVP23B, PIGM, ARHGAP18, MCU, INTS1, AADACL3, DEF8, ZNF132, SOX30, NUP42, SNAI1, HNRNPA0, MMP28, FOXO3, MARCHF6, UGT1A7, SHKBP1, ACIN1, IMPA1, FBXL8, CAPNS1, CHCHD5, PIKFYVE,
USP24, CYB5R4, HES5, GP6, POU4F3, AP3M1, MICOS10, TCHH, NSUN6, PMPCB, ISYNA1, CDHR3, C8orf89, ARFGEF2, RRAGC, CCNB1IP1, ZNF394, SRPK1, TUT1, ENPP3, MMS19, TASOR2, CEP19, TMEM268, ALDH2,
PON2, ZNF646, IL7, ZFP14, PRMT5, GIGYF2, LENG8, PALD1, NRAS, ATP2C1, FBXO30, FN1, ORC4, LIAS, SLC51B, RCN3, CYB5R1, POLR2D, TMEM45A, NAB2, KCNS1, CCDC169, MYLIP, RPAIN, KHDRBS2,
FAM13A, LAMTOR5, AHSG, THOC3, CDH23, PPM1J, FBXW9, SGF29, SFI1, S100A4, HINT3, ETV7, EPS15, SMIM24, ZNF407, SH3PXD2B, SAMD5, HOGA1, KYAT3, FBXL2, H2BC21, TDRD9, POLG, CLEC18B, MIEF1,
XKR8, ADAMTS3, LILRA1, PRSS23, KIF9, RARS1, CNNM4, NLGN1, ADGRF4, C13orf42, TMEM170B, CCDC97, RIC1, PCNP, TMC5, TP53I3, CXCL5, KLF7, ZNF365, KBTBD4, SVEP1, CAD, ELAC1, TRAJ57, PGLYRP4,
SLC35F2, PURA, SNED1, EXOC8, FNDC3A, ARHGEF3, FAM185A, UTP23, PIK3C3, MAP4K5, ATP5PB, IGBP1, DDX19B, FAT2, VIP, CYP4F8, SCUBE1, ALPK3, ABCC11, TEDC1, LEMD1, CNPY1, SZT2, ECHDC3, LYSMD4,
SCYL2, KMT2C, FIGNL1, NRBP1, HLA-F, AKAP19, MRM2, KIF5A, POTEC, SLC23A1, ISCA1, LRRC7, WDPCP, ZNF616, TMEM126B, FBXO16, ELK1, PDGFRL, OR13G1, CUL4A, REEP5, SP3, B4GALNT1, MAU2, PTGS2,
ACCS, TLR1, SIKE1, MAP10, RAPGEF3, PRRT2, APCS, ADORA2B, HPS5, CDK9, TMCO2, GSR, TAOK3, ZCWPW2, TTC23, CUL2, MED15, PSD4, TSLP, NDUFB5, BAZ2A, RHEB, SLC7A1, DDX3X, TNS1,
LRP1, RYK, ZNF554, C1orf105, RHBDD1, LPCAT3, CPLANE2, ARHGAP36, RNF43, SNX15, MAP3K4, HOXA11, OSBP, EFNA4, GPC3, SPACA5, ARL6IP6, LONRF2, GPALPP1, PKP3, SIM1, ZNF33A, SEMA4C, CIITA, GRAMD1A,
SALL1, DYRK1A, KLLN, A1CF, COG8, CALHM2, TMIE, KCTD21, STX4, STRN4, DLGAP3, TBC1D8B, THRB, OBSCN, TNFRSF10A, RNF121, RAB3D, VWA5A, CA8, ANAPC4, ABCB4, TMEM202, TMEM132B, RYR2, SPAG16,
INPP5E, TRUB1, FLNC, EIF2S2, RAB7B, HHIP, HSPA2, SP6, RHBDD2, JAK2, CITED4, MPRIP, HACL2, IL9R, ICA1, TRADD, PAOX, S100A2, MARCKS, LCA5, MARVELD2, PEX19, CFAP298-TCP10L, IGSF8, TDRD5,
GRM7, FCRLB, TMEM256, PBX1, ZBTB21, MTFR2, WBP2NL, NRXN1, ARHGEF10, LAMB2, BRD8, SS18L2, FER1L5, ABHD17A, GLB1L2, CD9, LIN52, TGFB2, ALDH6A1, FEN1, RAB14, UBXN2B, COPS4, DYNC2H1, LYSMD1,
CCPG1, TMEM273, CFAP206, TBL3, S100A3, SLC5A11, SLC4A11, BAIAP2L2, MTLN, CDKL3, GPBP1, NPVF, GLIPR2, RPL36A, PUF60, TOP2A, SPAAR, FHIP2A, STMN1, PKIB, TRAK2, ZNF823, DFFA, FOXK2, SIRT5,
ATP5F1C, DEMA1, EZH2, CDIP1, VAMP2, TM9SF4, PPME1, ATP6V0A4, VPS4B, GOLGA4, ZNF830, ZNF33B, SHC3, SPRY4, RAN, AMACR, SHISA5, TULP2, SFRP1, RNF149, CCN5, NTN3, WASHC2A, ARPC1B, RPL24,
SRGAP2, RAMP2, TMEM143, FOXJ1, IL12A, PTPDC1, BCAT1, ZNF283, EPHB6, SLC25A10, AKT1, ZNF577, RNF113A, KCMF1, TNFAIP6, FOLR3, FRAS1, ZNF613, LZTS3, MAP3K5, SKI, SNRNP40, C17orf113, SGMS1, PET100,
SRP54, DNM1L, QKI, HOXC11, ACE, ABCB6, PRAC1, INTS6L, OAS2, SLC30A5, EMC3, RPRD2, RBM48, TMEM185A, PIM2, TRGV3, TMEM213, MCCC1, POU3F1, DYNLT4, KCNG4, FCRL1, CARHSP1, BTBD7, TBP,
ADNP, VIRMA, L3MBTL1, C10orf53, CIMIP5, MAP3K13, THADA, GRK3, POFUT4, POLE4, PSMB4, HOXA9, BST2, GLCE, COPB2, C8G, MYOZ3, CCDC87, NCOA1, GATAD2A, CLN3, SEC22B, CTPS1, HNRNPUL2, NEIL2,
SETDB2, WNT4, GGT1, ATP1B2, OTULINL, TRIM32, SUN1, AKAP3, ZNF34, GLI2, GMPS, RNF170, EXOSC9, RSF1, CARMIL3, AMER2, BCL2, FBXO24, PCNX1, SETD7, TMEM200B, PAGE4, IFITM3, COX10, ACSF3,
SBNO1, LRRC8B, HNRNPA2B1, PGA3, PLD3, PACC1, SPP1, XKRX, COL16A1, EPB41L3, RTBDN, DOC2B, ETAA1, UNK, METTL23, APLP1, MINK1, EXPH5, FAM221B, ATP5MG, STAT2, ATG3, TMEM59, PML, LHX3,
FXYD6, KCNJ4, DYNC1LI1, MSRB3, TRABD2A, ZP2, LAGE3, TAS2R60, DNA2, FAM162B, KCNV2, ITIH5, TRIM69, RALGAPB, ALPK1, MUC19, SLC45A1, REXO1, THNSL2, B3GALT6, INTS3, SMIM43, ANKRD29, KRT6A, PPP1R36,
GPR101, DNPH1, TNFRSF21, CYBA, TMEM209, CCDC28A-AS1, CWC15, NR5A2, PLEKHM3, TOR4A, SRRT, CENATAC, ZNF576, GNPTG, SIAH1, RPS2, WHRN, HAUS1, RIMOC1, TYROBP, HPS4, TERF1, MAPK8IP1, DUSP12, LILRB5,
MACO1, PTGES2, DIXDC1, RNF138, ACSM3, UVSSA, CD300LF, OTUD5, ODAD2, KRT23, VAMP8, MTX3, NTM, SCMH1, GNB1L, STEAP1B, TAF5, RBBP7, NCOR1, SMIM20, FXYD1, PAG1, PGF, GMDS, SLC75A1,
PPP1R15A, EVX1, AKTIP, CMC4, MPC1, GOSR2, DHTKD1, PLSCR4, LPAR5, POU4F1, FRAT2, MYBL1, INTS14, MIGA1, SCAF1, ERGIC2, ELMO1, ZNF649, IFT172, HTRA2, COMMD8, WRN, BLTP3A, UNC5C, MED16,
KBTBD11, COLEC12, SIGLEC14, ZNF296, CRKL, STK25, EPHB4, NDUFS5, PARP1, DGCR8, ZNF284, NAXE, DHRS3, ATP11A, SCARB2, FAM184A, CA6, HACL1, FNDC5, SLC26A10P, ZNF141, TMEM59L, ABRAXAS2, DDX20, RASL10B,
RSPH1, GAREM2, POGLUT1, PRKACA, PCGF1, SOST, RALYL, SOWAHB, MYL12A, HYAL2, PRPS2, STPG2, ALKBH8, IWS1, TLR2, GARIN3, SLC26A7, ACOD1, FBXL4, WNT2, TFAP2B, IFNGR1, LONP2, ISL1, ARHGAP25,
CCDC25, WIPI2, DNAAF5, CRACDL, PTTG1IP, HYLS1, PNMA8B, ZNF277, DRAM1, BRME1, NFXL1, AGAP1, NIPAL2, ZBED8, EIF3A, SLC25A35, SHISA8, WDR86, TMEM233, NRL, HAUS5, KALRN, IGKC, TMA7, KCNN3,
EEF1D, FAM217A, SART3, USP35, MAP2K6, BUD23, MEF2D, ATP2B3, PIWIL4, PAQR9, CCDC40, ZMYM3, CEP76, ZACN, SCN5A, CHAC1, ABI2, KRTAP4-11, DPP4, TEX9, PARD3B, EIF5A, SNRNP25, GRAMD1C, STX2,
NKAPL, DLX5, FAM91A1, PHF8, NYNRIN, RRP1B, AHCY, GID4, USP12, HEY2, SEMA3C, DAP3, DEPP1, CTDSPL, ZSCAN26, ADGRF2P, EIF5B, SYN2, ST8SIA6, GPR156, LARP1, ASAP1, ALPK2, INAFM2, HLA-DMB,
RFX2, LRRC75B, POLDIP2, PKN1, TPRG1L, HHAT, FAXDC2, KITLG, ITPR1, ATP2B4, SCAF8, AIF1L, RXFP4, TNF, AGL, PRR9, PAIP2, SMIM23, EXOC3L2, TNNC2, ERI3, PRTG, PREX2, ZBTB40, LRRC37B,
RBM46, AP4E1, CBX1, ASPA, ZNF281, SNAPC1, TRIM38, SLC6A15, DISP2, LMBRD2, TBC1D14, TUBB2A, NECAP1, TRHDE, NSUN2, DMRT2, CAND1, PAPOLB, NBPF3, VPS18, FAM184B, RNPEP, TEX22, SNX7, HIP1R,
ODF2L, SMARCAD1, MAK, TWSG1, IQCN, MED7, BHLHA15, CDK10, PINLYP, LTBR, MRPS6, FSIP2, SMIM30, TCEA2, NR0B2, KAZALD1, EIF4EBP2, DDX23, NKRF, SDF2, TMEM14C, CBL, THEM6, ARNT2, PDE4B,
TMEM234, KLHL35, TARBP1, ZKSCAN7, TMEM179B, YBX3, CELSR2, HNRNPAB, SCAND3, WDFY1, ZFP41, VANGL2, ZNF689, TADA1, AGRN, CAMK2N1, PBX4, LAX1, SYNJ2, MEIOC, PRRT3, PRKAG1, C6orf58, GDPD5, VCP,
WDR76, MAB21L1, PRTFDC1, PDAP1, KDSR, CALM1, FCRL3, COA7, MYRIP, ANKRD28, CHP1, EMP1, PDZD8, HNRNPA1, TMEM181, ANKRD23, LURAP1, ICAM1, WIZ, FAABTP, LRIF1, ACRBP, TARS2, TMEM127, FAM219B,
UBN2, ADAMTSL3, TRIM58, UMOD, TMEM144, CINP, PCDHGC3, PDF, CCDC39, CCNY, PLXNB2, ABCC9, PMF1, XRN2, GYPC, DNAAF6, HACD4, KHK, COLGALT1, PPP1R12B, SMAGP, VPS4A, NXNL2, KLK7, NCR3,
STK33, SMAD1, JDP2, GAS2L3, PPP1R3D, PKN3, ZHX3, SP8, SHOX2, SEZ6L2, JMJD8, INCA1, IRGQ, DST, ALDOB, THSD1, GABARAP, FAM161A, MVK, PPARGC1B, LYZ, VTA1, UGGT2, SLC9A7, CTNS,
ZNF408, RBM15, STAT6, RPS6KB2, SLC13A3, ID4, LYL1, S100A10, TSR1, NKX2-3, DOCK7, TNIK, NCOA4, TMC6, ARHGAP1, DDR2, ZNF337, NPAS2, MAP2K5, SCAP, LRRC1, RELT, TBC1D13, USP4, C11orf65,
RASGEF1A, PAK1IP1, ZNF785, ABHD17C, ANKRD13D, PUS1, RAP1A, EXD1, RPL22L1, NTF3, CAMK2D, BMP6, MTRF1L, KHNYN, FLYWCH2, THAP7, EMC2, RAD21L1, AACS, FTSJ3, FBXL6, ADGB, CEP164, DCP2, ARHGAP11B,
SOD1, PGP, CACNA1S, TUSC1, FAF1, MACROH2A1, DAB1, GTF2H1, CDK2AP2, WDR6, FMNL2, RELL1, PARPBP, OARD1, DYRK4, MPP3, MAPK4, ZNF282, GLB1, QRFPR, EIF2AK1, CALB2, TRPC1, TP53, VASN,
ATXN10, UBE2U, RARRES2, DDX46, CXXC4, ATP6V1E1, SLC39A8, BAZ2B, GABRB1, SGPL1, NUDT17, PCBD1, P2RX6, EOMES, TRAV3, ALOX5, PGA5, PSMB10, PDE4C, NLRC3, VEPH1, MAF1, GFRA1, WDR97, FAM114A1,
ANKH, SOBP, SOS2, LPIN2, RRP12, MACC1, WHAMM, UQCC4, UGT1A10, DDX56, DDX10, CDK8, RPL26, SSH2, CD52, ECI2, SLC44A3, TPR, ZFAND4, MEGF8, ZNF625-ZNF20, MRPL13, ELOVL3, BRD7, ACADS,
UNCX, FCMR, PIGO, LCE5A, GSTA4, GRPEL2, TOR2A, EREG, TMEM42, CCN2, PRSS3, IL6R, PABPC1, WASHC3, PTPA, KIDINS220, MND1, RECQL4, RAB18, PAN3, MRPS21, GOLPH3, ZSWIM9, BARX1, DIAPH2,
HOXC10, ZNF432, GPBAR1, ZNF700, DMTN, ZSWIM7, TLDC2, AMER1, SLC66A3, DNAJC4, NAA40, PTPN9, CAPN8, CNKSR2, SNX14, NME6, HECW2, UPK3BL1, ALK, CTU2, OAZ1, NDUFB2, NRGN, SLC12A6, SYT8,
SLC38A3, OSGIN1, H1-10, ZNF780A, CXCL3, ZFYVE27, CORO2A, TTPAL, JPH1, GUCA2B, THAP12, ZNF776, USP2, P4HA2, CAMKK2, PABPC4L, SCNN1A, SUGP1, RPL22, AUNIP, NUDCD2, DDX4, ROPN1L, GALK1, AGBL5,
GAB1, ANGEL1, PRR5, SLC30A2, ZSCAN30, ACOT4, TMEM263, FEV, TRAJ27, CLDN14, GSDME, MAP3K7CL, RPL7L1, H1-3, VCAN, HOXC5, MPST, WASF3, PTGES3, DHX57, MLLT10, COG4, HSPE1, AKNA, GYS1,
SH3RF3, ZNF865, TMEM128, ARHGAP45, PVR, SMIM35, CDC42EP4, RXFP1, FERMT1, UNC80, MDN1, TMED7, CARD14, DNAJB4, GRIP2, MYBPHL, SAT2, SC5D, SLC27A1, TUFM, USP25, NRP2, ATP13A4, MFAP2, SBF2,
PPIE, MEAF6, APBA1, EME2, ARMH3, IK, EVI5, CWC22, TMEM35B, COQ6, DYRK2, NFIA, RTN3, NCK1, FEZF2, FAM178B, IGSF3, TCERG1, SBNO2, PEX11A, CDADC1, LRRK2, RAB27A, DENND5A, TRIM39,
UHRF2, C9orf85, GMNN, CEMP1, TMEFF1, SESTD1, IRF2BPL, SMAP1, PAX7, PPP2R5C, CC2D2B, JADE1, SFRP4, LRMDA, MSL3, METTL4, IL6, DCBLD1, PAX9, GRHL2, LHX9, ZYX, PLAUR, IL19, KCNJ11,
VEZF1, SDAD1, KLHDC8B, FOLH1, RGS1, TMEM198, SFXN2, NEB, HYKK, THOC6, SLC39A7, ZNF780B, NAP1L1, GARIN5A, TSR3, MAP1LC3B2, APPBP2, JAG1, TBC1D19, TRAJ46, GPRC5C, SERPINB6, CCDC191, BCAS4, SLC43A2,
OCC1, GMPPA, ODF1, G2E3, PHF5A, OXCT1, TEX15, TSNAXIP1, KLHDC2, FMNL1, PTPRA, OPALIN, SMIM29, ARSJ, ESM1, C14orf180, MATN3, TMEM161A, PMEL, CEP41, CHST15, IFT57, SNAPC2, PAPPA, FCHO1,
AP5B1, GPR6, GNL2, TP53INP2, RBBP4, AGPAT2, NPPC, RNF217, STYXL2, COL1A2, EGF, CXorf38, MCF2L, KLHL42, TSHR, ZCCHC8, FRAT1, CCNC, TNPO2, RNF38, CFAP184, TTLL6, TRIP11, ABCB8, TRIB1,
CLSTN2, TMED4, C3orf86P, UQCC1, TTR, ZNF595, FAAP24, MT-ND3, HSPA4L, KCND2, GJB6, NRG1, CKLF-CMTM1, PITPNM3, ZNF704, INO80C, RBFOX2, CD300LD, JOSD1, PSMC5, INPP5A, HARS2, ZNF708, VDAC3, SEPTIN1,
CUEDC1, UBE2I, OTX2, DOHH, GALNT12, TNFRSF10B, CABP7, CASKIN2, FAM193B, ZNF74, RNF13, SNX10, ACADL, IL36B, ZNF585B, TEX53, SMTN, ARMC5, ARHGEF11, GPS2, ZFHX4, GPA33, KPNA1, MSI2, CENPBD1P,
ZDHHC6, CREBBP, HS3ST2, DHX33, CRELD2, UCHL1, LRRC28, LRRC8E, YAE1, GFPT2, XPO6, RNF20, ALDH3B2, ABT1, UBR7, ELK3, LIN28A, ATP4A, ELAVL4, MFAP4, FXYD3, DUSP11, TZMP1, ABAT, PCBD2,
HNRNPC, MARK1, MYL6B, SELENOM, RAD51AP1, ACR, TBC1D9, BUD31, NELFB, ACTA2, RIPOR3, PIAS2, GTF3C2, GABPB2, LSM3, MCM8, SNAP23, ANKRD13A, SIDT2, CST9L, RPLP2, CCNP, KCNK4, CUL4B, YBX2,
XAF1, KLK4, FHAD1, TRAJ45, CHMP3, RRP1, BPTF, ANKMY2, COL18A1, SMNDC1, CSNK2B, PEDS1, RIBC2, WDR31, NBPF12, PPT1, SOCS3, PPP3CB, CDK12, PRKCE, RDH11, FAM199X, PFN1, PEX11G, LZTS2,
PTRH2, IL12RB2, ARHGAP27, WDR25, TRBJ2-7, ZNF493, BORA, DRG1, ADGRL2, HOXB3, EDC3, MAB21L2, MTCL2, MIB1, SLAIN1, GNG12, LOC400499, IL1B, SGPP1, PEAK3, DNAJC16, GPX5, RAB31, TMEM107, TMEM121B,
CTC1, NFRKB, VWA3B, GRPEL1, ADGRG6, N4BP1, STC2, RAB23, UBAP2L, TLK1, ACSL1, PPWD1, NMNAT1, KDELR1, THOP1, TRBV13, EPSTI1, HDAC9, ZNF681, ADGRF5, SEPTIN5, KRABD4, FEM1B, PLA2G4C, PCNX3,
KCNA2, STAMBP, WDR77, PLXNA2, SFR1, EDDM3B, THBS1, PNOC, ATP23, CDC42EP2, SRSF10, SEPTIN4, KLHL29, XPO4, ZP1, RHOJ, CHPF, ADAM15, FBH1, MOCS3, NSRP1, TAFA3, LRP10, RUFY3, APOOL,
ZDHHC20, PLEKHO1, ZNF585A, TRPT1, SLC39A11, GIPC3, OTULIN, SLC38A2, ZFP36L2, NUDT5, IQGAP2, ZFP62, MTPAP, BTF3L4, GCA, GEMIN5, HGS, RAB11A, GABARAPL2, WDSUB1, ARSL, RNASEH2B, AFG3L2, SLC5A6, RHOT1,
TRIM23, ENDOG, F3, PPM1M, PRDM13, TESC, MUS81, C1orf74, ZFP69, ARHGEF33, RHOT2, ZNF850, LSM7, FUT8, CRYGN, SMKR1, EIF4ENIF1, PDE4D, ARL6IP5, SNRPE, CBX8, AGGF1, CEP63, FRMD3, MEIOB,
ZNF587B, PIK3C2A, ERCC3, NDST2, DGKH, C12orf60, SCAI, NF1, TRMT1, VDR, HDHD5, HOXD11, RAB29, FAM89A, HNRNPDL, ATP8B1, TSPO, MORN1, NOL6, IDE, FREM2, BEX4, GPHRA, UCHL5, EEF1AKMT3,
POMZP3, HSD17B3, URI1, SPATA1, FIBP, ERCC1, ENTREP1, TMEM38B, SETD4, GGA2, TUBA8, AUP1, SEC23B, BCL6, RAB5B, RHBG, TAF1D, RPLP1, CCNH, EML2, PALM, ARMC7, NSMF, NAV3, REEP1,
BSPRY, CCDC59, UTS2R, NPC2, CHCHD2, C19orf48P, MOB3B, BRDT, SAMD3, MYCT1, MAMSTR, TTC29, TTLL10, PSEN1, SZRD1, ENPP4, CD2AP, DOP1A, DNAI7, LXN, NSA2, DHODH, SLC6A17, CDH15, ILDR2,
HS3ST1, SPOPL, CABIN1, FXYD4, TRIOBP, SH3BP5L, SPTBN4, ARAP1, NME4, NFATC4, ROCK1, AKAP13, SIGIRR, CXCL2, ANKRD53, RNF125, LMO4, GSTP1, GBE1, NOTCH4, KHDRBS3, SMIM26, FPGT, DUS2, ARMCX2,
SPEN, SERPINI1, CALCOCO2, ASTE1, FANCM, LY6K, ANKRD39, CD244, TREM1, SPTBN2, POLR1E, BTF3, MTARC1, ZNF692, SEC61B, NSG1, TAF1A, CORO7, CMYA5, TRBJ2-6, DNAAF2, CHMP5, MADD, TYW1, EID3,
CNGA1, OR14A16, ZNF543, RACGAP1, TRIM56, R3HDM1, L3MBTL2, CIAPIN1, GLIPR1L2, GDF7, HDIP1, SLAMF8, NGDN, SEPHS1, RGS13, ANKRD6, LGR6, CEP97, RASGRP1, TXNDC5, ZNF791, NPHP1, ADAM9, CBY1, TIMM21,
ZNF829, ELF4, TSC22D4, CFAP46, KCNS2, OR8B4, HSD17B11, CYP26B1, ANTXRL, PRORP, DNAH17, SH3GLB2, ACTR5, SLC50A1, TCEA3, ADAMTS18, LDHB, REEP2, BRK1, NECTIN1, ZDHHC13, MRPL48, ACBD6, BMP8B, FBN3,
WNK3, TRAPPC8, ZSCAN16, HPGD, ZNF320, ZNF20, HOXC8, BRD3, PPIL2, FDX1, AJAP1, NPNT, PPM1E, BCAR1, GFAP, TAMM41, CAMKMT, TRIM14, CLCN2, GPATCH8, OGFOD2, IQCC, COXFA4L2, SRP9, SCAMP1,
COX4I1, MECOM, PXMP2, XBP1, ITGAE, MTIF3, IRF3, ANKRD33, INSM1, EIF4G3, TOP3A, KIAA0513, ABTB3, MID1IP1, CAST, ZNF790, CCNQ, AMFR, GK5, LRRC24, YME1L1, DDB2, METRNL, STARD3, GOLGB1,
SLC20A2, MERTK, SPPL2A, DDX24, DNAJA4, MRM1, MYEF2, CEP290, TOP3B, ITM2C, FOXI3, RNF4, SCN1B, SYNM, YTHDF1, MINDY2, CMTM7, AP5M1, PI3, CRLF3, ATP13A3, RAD51AP2, SAE1, CFAP97D1, CCDC69,
TRIM7, ZDHHC11, C6, COBL, GPX2, SPATA4, CCNI2, PTPN11, GK, LGALS8, ANKRD45, ACVR1B, UFM1, ZNF746, TRAF6, ZZZ3, ELAPOR1, SLC25A39, MRPL54, ADAM28, UPF3A, MT-ND2, DIS3, TUBA1C, ORC5,
SHROOM1, RNF25, S1PR3, HPF1, INTS2, ATRN, SRGAP1, ZSWIM6, IDO1, ERF, LOC730098, TRAPPC5, RBMX, CDK20, TOMM6, STON1, HNRNPH3, SASS6, KIF14, MYG1, OLFM2, MOSPD2, ACYP2, DNAJC10, PNPLA8,
KCTD10, CILP, TRAC, SNRPB, ARID5B, CCDC117, STYK1, FAM78A, GSDMB, EGLN1, FAM218A, SUPT3H, RESF1, MT-ND4, FGF11, CFAP45, PRH1, HABP4, ETS1, GJB7, EHD3, CDH24, TYW3, ELP5, DPP6,
DNAAF8, SKIDA1, MED22, SEM1, OR51E2, VEGFA, ZNF19, PAK1, DDB1, ARMC10, ARHGAP42, EIF4E1B, MGAT2, NDUFA11, VPS37D, TNIP1, SFT2D1, FUOM, USP51, SLC18A1, MYL3, TMEM178A, FBXO3, ZIC2, NOA1,
RTN4RL2, TUBB4A, TRAF3IP2, TBC1D5, VAX1, ATOH8, IDH3G, ZNHIT3, GUCD1, ATP11C, CRPPA, RTN4, TLCD3B, SSR4, MAJIN, ZSWIM3, TACR1, BTRC, RAD51, ZBTB9, DENND2D, POLR3G, GOLM2, ZNF343, RGP1,
PTCD1, TAS1R1, KCNK12, RPL11, YWHAZ, ISLR2, IMPDH1, LRRFIP1, MSTO1, C16orf86, THBS4, ZNF668, LRP11, TRAF3IP3, HSD17B8, ZCCHC4, ADA, C2orf69, PHF6, IL2RB, CACNG7, KLHDC10, MYO3A, SLC10A4, SNAPIN,
ZHX1, MRPS7, RUNX3, CLINT1, USP19, FKBP1A, ALCAM, SLC25A46, SLITRK3, FSCN3, ANKRD1, HEXIM2, EXOC7, CD34, CRIP2, PIK3R3, MTA2, FZD6, SPDYE3, NDST1, ARL3, RAB8B, AIG1, TLCD5, BCL11B,
TUT4, RPS4X, CALD1, ARFGAP2, HRAS, RNF183, PEG10, TCN1, ZMAT5, ST20, ETFB, GLRX5, VCPKMT, TBX6, DCLRE1C, CYFIP2, LCE1E, ANP32A, LGR5, HEPHL1, VPS29, HHEX, TSLIG3C, KCNA10, ESYT3,
RSPO3, SLC39A12, MZT2A, MTUS2, H2BC13, HARBI1, SHISA3, MRPL16, ESRP1, NFKBIA, NCR1, EOGT, SLITRK5, ATP6V1H, PDP2, PLEKHF1, SHOC1, STAM2, TRAPPC6B, GLIS1, RAB6D, CAPRIN1, MOCOS, SPIN4, WDR59,
FILIP1, OPCML, BAIAP2, BRF2, ATAD5, BBS7, GYPE, HSD17B4, C12orf42, CEP152, ARFRP1, DLGAP4, STK38L, RNF151, NRXN2, ATP1A1, PEX16, ZC3HC1, QTRT2, ST6GALNAC3, TP53BP2, PRKAA1, CFAP161, KLHL3, TMTC1,
DNAJC18, EXT2, LDHAL6A, ZSCAN2, DCAF12, SPATA17, CACNA2D1, ZMAT2, ZNF431, SCRN3, SEC24A, ZNF536, TRBV24-1, ARHGAP9, C19orf25, CLTB, FGFBP2, ZNF383, COA3, NUDT14, IQCF1, LTK, ICMT, JUND, PIEZO2,
STX18, VWF, LRRC9, CHN1, FKBP5, LGALS1, CYC1, GRN, ANKHD1, ENTPD5, ATAD3B, PARK7, KCTD12, ARHGEF4, CREG2, MASP1, NMUR1, PGBD4, LSS, RAB34, RAB7A, C21orf91, MSX2, RNF19A, GANC,
FKBP2, CYP1B1, C7, STN1, LINC03041, PPID, DNAJA2, STXBP5, HSPB1, SNX33, CORO1A, DPM3, KRTAP3-3, RP2, PPIG, GNGT2, EXOSC5, TSPAN4, MSMO1, NTPCR, ZBTB43, LARP4, SLC7A6OS, CREBZF, ZNF736,
MRPL2, IL10, PNISR, ZBTB25, ALOX5AP, PRCD, COL7A1, PIGA, IARS2, DRD2, ZNF18, DYNC1I1, ZC3H15, TRNT1, ZNF26, DENND1B, KRTAP10-6, TIMCC, TTLL7, TRAPPC10, ROMO1, SDR42E1, MNS1, OSBPL6, LGALS9,
VPS13C, ARHGEF6, METTL24, ZNF699, MBOAT7, GCGR, CTSB, MOV10, CAMTA2, ZIC5, ZER1, ADPRS, ACSM4, BCL7B, EIF2S3, TIPE3, HAS2, CADPS2, TMCC1, DPY19L1, MPP4, SCNM1, ZNF674, EPOP, NR4A3,
CBR4, CALU, GARNL3, LBR, OLFM1, NKX2-5, KRAS, HDAC4, ITK, SMYD3, IRS4, TOMM5, SMOX, EHHADH, SLN, PLAC9, RBKS, FOXP1, CELF3, MITD1, WDR20, CIRBP, PDE8B, HJURP, PHAX,
PLXDC2, EYA1, C15orf40, ZDHHC12, LMAN1L, GPR25, CARS1, PCSK4, INSIG1, ARIH2OS, DPP10, RNF8, PTCD2, EN1, MKLN1, TUBG2, ARL6IP1, SDHC, TFDP2, ACP5, PPDPF, HESX1, OR14I1, PLBD1, CARMIL1,
TMEM237, PLEKHH2, FAM162A, GON4L, FBXW8, NOTCH2NLA, ADGRL4, SPATA31F3, ZNF326, NONO, STEAP3, PTGES3L, ACOXL, SHLD1, UBE2M, MKS1, CCNK, EDEM2, ME2, MYRF, FBXO42, ZNF771, GID8, SUMO1, GYPB,
DPH1, ARHGAP22, BMP10, FUT3, FHOD3, UBE2K, ZNF362, TMEM229B, TMEM9, RALBP1, RBM8A, TBC1D31, SLC12A9, GLB1L3, NTNG1, DDX19A, SELENOO, EEF2, SELENOK, IFITM1, FBXW11, CYLD, ACAD9, CANT1, PPM1A,
MAP3K6, P3H4, NEDD9, TRBV27, PHF13, RNF6, RAB40B, RPL8, UBASH3B, BMI1, MARK3, NAGA, TRMT13, USP32, HMGXB3, NAA30, THUMPD2, BAZ1B, EFHC2, TES, TRAJ26, FAM3C, ZNF93, BTG1, GTF3C1,
SAMD8, PPP1R7, VDAC1, IDH2, CERS2, ZNFX1, RABL6, LAMC1, SEC16A, GLUD1, OSBPL11, SLC38A1, ZNF544, ZBTB37, SLC1A3, KRI1, DDC, CEP15, SUFU, DAB2IP, ASPH, SIRT2, AVP, ZNF670, PELO,
MTSS1, FZD7, ABCA1, BLOC1S5, SH2B3, GALNT2, SYT12, AIMP2, MAD2L1, SLFN12L, EPB41, EMC8, DENND6B, DGAT1, EVX2, CYB5R3, TRIP10, SLC25A29, TSPAN33, RAB3IP, TEKT1, MID1, SENP7, SPINT1, MED8,
MTMR9, RAB11FIP2, IGKJ5, H1-5, CNTN5, SYK, C18orf54, SLCO2B1, ZNF449, SYT14, PRPF3, BCAT2, SLC16A4, UNC93B1, METTL13, DNAJA1, ZFR2, NCOR2, OPRL1, KIF13B, NOXO1, TRAV8-6, HPX, PIAS4, FUZ,
PMM2, IER2, TOR1AIP1, IL17D, C9, MYBPC2, DHX30, APOA2, HOXA2, ZFYVE1, BZW1, SPATS1, PRKCB, GRAMD2B, PXDNL, SDE2, SLC8A2, REEP4, IZUMO1, PRDX1, KMO, ZNF248, KIRREL3, ZMYND12, SPATC1L,
TFEB, USP43, USE1, CPEB2, CYP51A1, DSC3, TRIM35, ZSCAN10, SLC36A1, PNMA2, PIM3, GSC, STK26, SPOCK1, ADGRD1, VPS37C, KLHL8, NDUFS4, PPP1R3G, CLASP1, FAM229B, PARP2, C1orf146, RPSA, PGK1,
SLC12A1, DOT1L, UNC79, PTHLH, ZMYM5, KRT78, UTP6, LONP1, ZNF235, PPM1B, ZNF839, MYPOP, MTHFD1L, GTF2A1L, SLC9A5, CDC14B, PHF10, MPHOSPH9, TIMM44, SLC25A13, EPN1, LHFPL2, FCN3, ACAD10, NRG4,
PEPD, LIF, CCND1, VTI1A, GNPDA1, SLC35A2, CMPK2, UGT3A2, TRAJ6, PTPN4, FGF10, PARVB, UBE2J2, CDH10, ELN, STRIP1, DCC, SEC63, BRI3BP, KLHL7, KRT18, SIGMAR1, RECK, RPL28, TP53RK,
PIP4K2C, DUSP28, ARHGAP17, PGBD5, UBAC2, EIF4H, RAB3C, LACC1, POU5F1, RBPJ, PSMF1, DAZAP1, GDPD4, ENPP2, ELL3, FAM219A, LETMD1, TTC3, ATAD1, TBC1D4, DUSP8, TIGD5, PCP4L1, DISP3, GTPBP6,
MCIDAS, FBXO15, OR2F1, ZNF843, ZDHHC2, DHX29, CXCL1, TRMT112, CFAP210, RECQL5, METTL3, RFWD3, MAP3K1, FIMP1, CEBPB, PTGS1, CLMN, ITLN1, ARHGAP26, TMEM141, VPS51, SYNE4, PTBP1, DDIT3, GNA13,
ZNF514, SLC22A23, TCAIM, CCDC137, PLEKHG2, USP7, EPHA1, P3H1, ANKRD13B, GTF2F1, RHOG, USP30, SSH1, NEURL1, APOBEC3C, TMEM150B, MLLT1, SLC30A7, SRSF2, DUSP15, GNG2, SLC29A1, CNPPD1, SOWAHA, MYOZ1,
ZFAND3, UQCRC2, PRRG4, HMOX1, MGAT4A, PARP14, TSLIG2, NANP, CEP192, NDST3, DCPH1, P4HA1, HES2, TSFM, MPPE1, LNX2, SLC7A11, ANGPT1, RBMXL1, RPP38, NKIRAS1, MMD, TNFRSF13B, TBCB, SFT2D3,
GPS1, AKIRIN2, GHR, PSMC6, BMP2K, ABCD1, CNGA4, DEPDC1B, EXTL3, LOXHD1, TGM2, DGCR6L, DNAH3, TMCO6, NIPBL, LAMB4, MYOCOS, PPM1N, MSRB1, BET1, MRPS25, TTLL11, ATP2A1, C16orf89, ABLIM3,
TMEM132A, CGAS, TMEM184A, NFATC2IP, SPAM1, MYBPC1, HDAC11, SHE, RNASEK-C17orf49, SCAMP2, TMEM167B, PYCARD, SLC68A1, TIPRL, PHF7, KIAA0319L, EFCAB13, HNRNPR, SMC3, SCN9A, GALK2, KLC3, CSGALNACT1, MCCC2, EMSY,
SRSF4, DNAJB9, MCTS1, DEPDC5, NEBL, NPDC1, EIF3F, TUBD1, STOM, DCTPP1, RPS12, TYMS, GIPR, CHGB, SH3TC1, REC114, CHMP1B, ZNF367, KLF11, DACT1, TSGA10, PCCA, GCSAML, FLOT1, RARG,
CLN5, PCDHGA8, RECQL, LUC7L, RPN1, HOXA1, DDR1, GLCCI1, ABCC8, KLHL5, SHPRH, PIAS1, ALOX12B, VPS35, TDH, CDKN2A, TDP2, PM20D2, WASL, MTX1, H2AX, RFC1, KLHL2, TTC9, TFR2,
CDS2, ANK1, MTTP, SLC2A3, CASD1, COL6A2, SYTL3, PCIF1, ATF7-NPFF, ILK, PLCG1, KIAA0825, GPR15LG, ZMAT3, DNMT1, ACTN3, ADIPOR2, PRRC2C, ATP10A, NEMP1, DNAJC1, ZCRB1, DUS1L, MIS18BP1, ITGA2B,
FBXL7, CPT1C, C1QC, CCDC71L, ZNF35, NEDD1, RUFY1, SHMT2, AKAP11, GPC6, MAN1A2, ADI1, NR2E1, RND2, RRM2, RHAG, B3GALNT1, DNAAF3, TPTE, CIAO1, ERAL1, THAP11, TLX3, RNF2, COL9A3,
AGAP3, XRCC5, BHLHE41, KDELR3, SPTLC2, PSMA3, ACTR2, VEZT, HOMER1, SAAL1, FAM110B, SOX9, TMEM52B, NIP7, FOXF2, APOC1, NECTIN2, PROCR, CLN8, ICAM5, FGF1, ZNF165, SPSB1, MAP1B, PRAF2,
DCTN2, NR2F2, NRSN2, MMP26, RNF216, PIGN, PLA2G4B, SERHL2, HAL, TRMT10C, GLS2, CYS1, HEXB, RBM26, PXDN, DLX6, RCBTB2, MIPOL1, WNT5A, METTL15, ANXA1, SPATA46, ATRAID, PPP1R2, EHD4,
PMS1, ZNF596, CDR2L, S100A14, JMJD7, NUP155, ULBP3, TPPP3, CCDC27, KIAA1549L, SGK1, PLPPR3, ANAPC10, TFCP2L1, IFI44L, SEMA6B, CLIC4, URM1, ANPEP, ATOX1, LRRC3C, BBS9, GSX1, PCSK5, TUBB6,
CPM, WDR83OS, EIF3H, CAPS2, CACNG3, LSM14B, SLC25A20, ZNF121, HTATSF1, VPS28, CDHR1, FOXD2, PMS2, SIRPD, PLEKHB2, AFF3, STAU1, DHFR2, STAU2, OR2Y1, ATF5, UBE2S, ODAD4, WNK2, FEZ2,
CCRL2, PPP6R1, WARS2, NMT1, PLPPR1, GALNT18, SYTL4, TSHZ2, IP6K1, PHYHIP, TTC9C, RHOU, RTN4IP1, MT-CO1, SMIM10L2A
